Organism: Mus musculus
Source: TFLink, small- and large-scale evidence

Targets (8):
Cdk5r1, Gria1, Nrgn, Pde6b, Ptdss1, Rho, Slc9a2, Vegfa

Transcription factor: Sp4 (trans-acting transcription factor 4)
